Organism: Schizosaccharomyces pombe
Source: PomBase single-locus phenotype annotations

Genes whose perturbation gives this phenotype (16):
- asf1 (histone H3-H4 chaperone Asf1): asf1-33 (amino_acid_mutation, Not assayed or wild type, transcript expression level) PMID:29967244
- clc1 (clathrin light chain Clc1): git9-232 (partial_amino_acid_deletion, Not assayed or wild type, reporter gene assay) PMID:2157626
- cyr1 (adenylate cyclase): cyr1delta (deletion, reporter gene assay) PMID:8001792; cyr1delta (deletion, reporter gene assay) PMID:11014802; git2-210 (unknown, Not assayed or wild type, reporter gene assay) PMID:2157626
- git1 (C2 domain protein Git1): git1-deltaC2 (partial_nucleotide_deletion, Not assayed or wild type, reporter gene assay) PMID:16489217; git1delta (deletion, reporter gene assay) PMID:16489217; git1-45 (amino_acid_mutation, Not assayed or wild type, reporter gene assay) PMID:16489217; 3 more
- git11 (heterotrimeric G protein gamma subunit Git11): git11delta (deletion, reporter gene assay) PMID:11238401
- git3 (G-protein-coupled receptor Git3): git3-200 (unknown, Not assayed or wild type, reporter gene assay) PMID:2157626; git3delta (deletion, reporter gene assay) PMID:11014802; git3-14 (unknown, Not assayed or wild type, reporter gene assay) PMID:8001792; 1 more
- git5 (G protein beta subunit Git5): git5delta (deletion, reporter gene assay) PMID:11238401; git5delta (deletion, reporter gene assay) PMID:11014802; git5-75 (unknown, Not assayed or wild type, reporter gene assay) PMID:8001792; 1 more
- git7 (co-chaperone Git7): git7-235 (amino_acid_mutation, Not assayed or wild type, reporter gene assay) PMID:12456004; git7-235 (amino_acid_mutation, Not assayed or wild type, reporter gene assay) PMID:2157626; git7-27 (amino_acid_mutation, Not assayed or wild type, reporter gene assay) PMID:8001792; 3 more
- gpa2 (heterotrimeric G protein alpha-2 subunit Gpa2): gpa2-E184D (amino_acid_mutation, Not assayed or wild type, reporter gene assay) PMID:20139237; gpa2delta (deletion, reporter gene assay) PMID:11238401; gpa2delta (deletion, reporter gene assay) PMID:8001792; 2 more
- hsp90 (Hsp90 chaperone): git10-201 (amino_acid_mutation, Not assayed or wild type, reporter gene assay) PMID:8001792; git10-201 (amino_acid_mutation, Not assayed or wild type, reporter gene assay) PMID:18430926; git10-201 (amino_acid_mutation, Not assayed or wild type, reporter gene assay) PMID:2157626
- lkh1 (dual-specificity): lkh1delta (deletion, reporter gene assay) PMID:20200159
- pas1 (cyclin Pas1): pas1delta (deletion, reporter gene assay) PMID:27481777
- pka1 (cAMP-dependent protein kinase catalytic subunit Pka1): git6-261 (unknown, Not assayed or wild type, reporter gene assay) PMID:8001792; git6-261 (unknown, Not assayed or wild type, reporter gene assay) PMID:2157626
- scr1: scr1::ura4+ (disruption, Null, transcript expression level) PMID:9535817
- tup11 (transcriptional corepressor Tup11): tup11delta (deletion, reporter gene assay) PMID:20200159
- tup12 (transcriptional corepressor Tup12): tup12delta (deletion, reporter gene assay) PMID:20200159

Phenotype: decreased negative regulation of transcription by glucose
A cellular process phenotype observed in the vegetative growth phase of the life cycle in which negative regulation of transcription by glucose (glucose repression) occurs to a lower extent than normal. Specific genes that are normally not transcribed in the presence of glucose are transcribed in the mutant.
Identifier: FYPO:0005288
Synonyms: decreased glucose repression; decreased glucose repression during vegetative growth; decreased negative regulation of transcription by glucose during vegetative growth
Parent terms: is a abnormal negative regulation of transcription by glucose
